# Cowden Syndrome

Organism: Homo sapiens
Source: Harmonizome dataset DisGeNET Gene-Disease Associations
Set type: disease
Association: gene-disease associations curated from genetic association studies
Measurement: genetic association by data aggregation from genome-wide association and other genetic association studies

Genes (8):
- AKT1 (AKT serine/threonine kinase 1)
- BRCA2 (BRCA2 DNA repair associated)
- FANCD2 (FA complementation group D2)
- KLLN (killin, p53 regulated DNA replication inhibitor)
- PIK3CA (phosphatidylinositol-4,5-bisphosphate 3-kinase catalytic subunit alpha)
- PSEN1 (presenilin 1)
- PTEN (phosphatase and tensin homolog)
- SEC23B (SEC23 homolog B, COPII component)

Link: https://www.disgenet.org/browser/0/1/0/C2676500
